GO term: farnesyl diphosphate kinase activity
Species: Rattus norvegicus
Database: Gene Ontology annotations
Description: Catalysis of the reaction: 2-trans,6-trans-farnesyl diphosphate + ATP = 2-trans,6-trans-farnesyl triphosphate + ADP.
Identifier: GO:0047887
Synonyms: farnesyl-diphosphate kinase activity
Parent terms: is a kinase activity; is a phosphotransferase activity, phosphate group as acceptor
Aspect: molecular function
Evidence codes: IDA direct assay; IEA electronic annotation; ISO sequence orthology; ISS sequence or structural similarity

Genes annotated directly (2):
- ENSRNOG00000062879: enables, IEA
- Nme1 (NME/NM23 nucleoside diphosphate kinase 1): enables, IDA PMID:10952986; IEA; ISS; ISO
